microRNA set: Glycosphingolipid biosynthesis - globo and isoglobo series
Species: Mus musculus
Database: miEAA, KEGG mature

microRNAs (74):
- mmu-miR-193a-3p
- mmu-miR-185-5p
- mmu-miR-190a-5p
- mmu-miR-297a-5p
- mmu-miR-3473a
- mmu-miR-878-3p
- mmu-let-7b-5p
- mmu-miR-7a-5p
- mmu-miR-7b-5p
- mmu-miR-665-3p
- mmu-miR-3572-3p
- mmu-miR-1930-5p
- mmu-miR-223-3p
- mmu-miR-3066-5p
- mmu-miR-5098
- mmu-miR-429-3p
- mmu-miR-376c-3p
- mmu-miR-200b-3p
- mmu-miR-211-5p
- mmu-miR-5103
- mmu-miR-343
- mmu-miR-3057-5p
- mmu-miR-136-5p
- mmu-miR-466m-3p
- mmu-miR-677-5p
- mmu-miR-3059-5p
- mmu-miR-1195
- mmu-miR-871-5p
- mmu-miR-592-5p
- mmu-miR-466b-3p
- mmu-miR-204-5p
- mmu-miR-466n-3p
- mmu-miR-208a-5p
- mmu-miR-466c-3p
- mmu-miR-466l-5p
- mmu-miR-764-3p
- mmu-miR-706
- mmu-miR-129-1-3p
- mmu-miR-1952
- mmu-miR-19b-3p
- mmu-miR-3064-5p
- mmu-miR-434-3p
- mmu-miR-9-5p
- mmu-miR-340-5p
- mmu-miR-1943-5p
- mmu-miR-741-3p
- mmu-miR-882
- mmu-miR-669n
- mmu-miR-688
- mmu-miR-546
- mmu-miR-129-2-3p
- mmu-miR-3089-5p
- mmu-miR-149-5p
- mmu-miR-301b-3p
- mmu-miR-466k
- mmu-miR-466i-5p
- mmu-miR-1199-5p
- mmu-miR-1896
- mmu-miR-200c-3p
- mmu-miR-453
- mmu-miR-1843a-5p
- mmu-miR-193b-3p
- mmu-miR-466o-3p
- mmu-miR-15a-5p
- mmu-miR-201-5p
- mmu-miR-3470a
- mmu-miR-466p-3p
- mmu-miR-362-5p
- mmu-miR-466d-5p
- mmu-miR-24-3p
- mmu-miR-3085-3p
- mmu-miR-590-3p
- mmu-miR-1843b-5p
- mmu-miR-369-3p
